Organism: Danio rerio
Source: Alliance of Genome Resources curated wild-type expression
Aspect: zebrafish anatomy

Genes expressed here (25):
- egr2b (early growth response 2b): (Gastrula:Bud, RNA in situ) PMID:16854974
- en2a (engrailed homeobox 2a): (Gastrula:Bud, RNA in situ) PMID:24380799; (Gastrula:Bud, RNA in situ) PMID:15703279; 1 more
- en2b (engrailed homeobox 2b): (Gastrula:90%-epiboly, RNA in situ) PMID:9671579; (Segmentation:5-9 somites, RNA in situ) PMID:10572031
- etv4 (ETS variant transcription factor 4): (Gastrula:Bud, RNA in situ) PMID:16611693
- etv5b (ETS variant transcription factor 5b): (Gastrula:Bud, RNA in situ) PMID:16611693
- fgf8a (fibroblast growth factor 8a): (Gastrula:Bud, RNA in situ) PMID:15708563; (Gastrula:Bud, RNA in situ) PMID:18280464; 8 more
- her11 (hairy-related 11): (Segmentation:1-4 somites, RNA in situ) PMID:21586122
- her5 (hairy-related 5): (Gastrula:Germ-ring, RNA in situ); (Segmentation:1-4 somites, RNA in situ) PMID:21586122; 7 more
- her8a (hairy-related 8a): (Segmentation:5-9 somites, RNA in situ) PMID:21586122; (Segmentation:1-4 somites, RNA in situ) PMID:21586122
- hes3 (hes family bHLH transcription factor 3): (Segmentation:1-4 somites, RNA in situ) PMID:21586122
- hes4 (hes family bHLH transcription factor 4): (Segmentation:1-4 somites, RNA in situ) PMID:21586122
- mdkb (midkine b): (Gastrula:90%-epiboly, RNA in situ) PMID:11133157
- myo15aa (myosin XVAa): (Segmentation:5-9 somites, RNA in situ) PMID:18078791
- nkd1 (NKD inhibitor of WNT signaling pathway 1): (Gastrula:Bud, RNA in situ) PMID:17689523
- nr2f2 (nuclear receptor subfamily 2, group F, member 2): (Segmentation:1-4 somites, RNA in situ); (Segmentation:5-9 somites, RNA in situ); 1 more
- otx2b (orthodenticle homeobox 2b): (Gastrula:Bud, RNA in situ) PMID:21467072
- pax2a (paired box 2a): (Segmentation:1-4 somites, RNA in situ) PMID:19874812; (Gastrula:Bud, RNA in situ) PMID:16019189; 34 more
- phox2a (paired like homeobox 2A): (Gastrula:Bud, RNA in situ) PMID:12736211
- sox21a (SRY-box transcription factor 21a): (Segmentation:5-9 somites, RNA in situ) PMID:21586122; (Segmentation:1-4 somites, RNA in situ) PMID:10370117; 1 more
- spry2 (sprouty RTK signaling antagonist 2): (Segmentation:5-9 somites, RNA in situ) PMID:24008197
- spry4 (sprouty homolog 4 (Drosophila)): (Gastrula:Bud, RNA in situ) PMID:16611693
- wnt1 (wingless-type MMTV integration site family, member 1): (Gastrula:90%-epiboly, RNA in situ) PMID:9671579; (Gastrula:Bud, RNA in situ) PMID:19258008; 1 more
- wnt8b (wingless-type MMTV integration site family, member 8b): (Gastrula:Germ-ring, RNA in situ); (Gastrula:75%-epiboly, RNA in situ); 7 more
- zic2b (zic family member 2 (odd-paired homolog, Drosophila) b): (Gastrula:Bud, RNA in situ) PMID:23937294
- zic3 (zic family member 3 heterotaxy 1 (odd-paired homolog, Drosophila)): (Gastrula:Bud, RNA in situ) PMID:23937294

Structure: midbrain hindbrain boundary neural plate
Portion of neural plate that gives rise to the midbrain hindbrain boundary neural keel.
Identifier: ZFA:0007044
Synonyms: midbrain-hindbrain boundary neural plate
Parent terms: is a anatomical entity; is a anatomical line; part of neural plate
